microtubule organizing center localization
Mus musculus, Gene Ontology annotations

Any process in which the microtubule organizing center is transported to, and/or maintained in, a specific location within the cell.

Identifier: GO:0061842
Synonyms: MTOC localization
Parent terms: is a cellular process; is a localization
Child terms with annotated genes: centrosome localization (34)
Aspect: biological process
Evidence codes: ISO sequence orthology

Genes annotated directly (1):
- Arpc5 (actin related protein 2/3 complex, subunit 5): involved in, ISO

Further genes annotated to more specific terms (34):
Akap9, Aspm, Aurka, Bicd2, Ccdc141, Cep83, Dlg1, Dlgap5, Dync1li2, Ezr, Fhod1, Gpsm2, Ift20, Ints13, Kif5b, Mad2l1, Misp, Nde1, Ndel1, Nin, Nubp1, Pafah1b1, Pard3, Pkhd1, Plxna2,
Ranbp2, Sema6a, Spout1, Sun1, Sun2, Syne1, Syne2, Tbccd1, Tmem201
